vesicle organization (GO:0016050)
Rattus norvegicus, miEAA, GO Annotations indirect mature

microRNAs (3):
rno-miR-29a-3p, rno-miR-29b-3p, rno-miR-29c-3p
